Organism: Mus musculus
Source: miEAA, GO Annotations indirect mature

microRNAs (10):
mmu-miR-497a-5p mmu-miR-322-5p mmu-miR-503-5p mmu-miR-712-5p mmu-miR-195a-5p mmu-miR-15a-5p mmu-miR-15b-5p mmu-miR-3059-5p mmu-miR-1907 mmu-miR-16-5p

microRNA set: negative regulation of saliva secretion (GO:1905747)
